Organism: Homo sapiens
Source: Harmonizome dataset DisGeNET Gene-Disease Associations
Set type: disease
Association: gene-disease associations curated from genetic association studies
Measurement: genetic association by data aggregation from genome-wide association and other genetic association studies

Genes (55):
- ABCB1 (ATP binding cassette subfamily B member 1)
- ADAM15 (ADAM metallopeptidase domain 15)
- ALAD (aminolevulinate dehydratase)
- APC (APC regulator of Wnt signaling pathway)
- AR (androgen receptor)
- ARHGDIB (Rho GDP dissociation inhibitor beta)
- ARR3 (arrestin 3)
- BCL2 (BCL2 apoptosis regulator)
- CA9 (carbonic anhydrase 9)
- CASR (calcium sensing receptor)
- CD274 (CD274 molecule)
- CD44 (CD44 molecule (IN blood group))
- CDKN2A (cyclin dependent kinase inhibitor 2A)
- CSF2 (colony stimulating factor 2)
- CXADR (CXADR cell adhesion molecule)
- CYP3A5 (cytochrome P450 family 3 subfamily A member 5)
- DDT (D-dopachrome tautomerase)
- DNMT1 (DNA methyltransferase 1)
- EGFR (epidermal growth factor receptor)
- F2 (coagulation factor II, thrombin)
- FZD4 (frizzled class receptor 4)
- GPR151 (G protein-coupled receptor 151)
- GPRC6A (G protein-coupled receptor class C group 6 member A)
- GSTP1 (glutathione S-transferase pi 1)
- LGR6 (leucine rich repeat containing G protein-coupled receptor 6)
- LPAR3 (lysophosphatidic acid receptor 3)
- MGMT (O-6-methylguanine-DNA methyltransferase)
- MRC1 (mannose receptor C-type 1)
- MRGPRX1 (MAS related GPR family member X1)
- MRGPRX3 (MAS related GPR family member X3)
- MRGPRX4 (MAS related GPR family member X4)
- MT-CO2 (mitochondrially encoded cytochrome c oxidase II)
- MYCL (MYCL proto-oncogene, bHLH transcription factor)
- NR1I3 (nuclear receptor subfamily 1 group I member 3)
- OXER1 (oxoeicosanoid receptor 1)
- POSTN (periostin)
- PRKAR1A (protein kinase cAMP-dependent type I regulatory subunit alpha)
- PTGS2 (prostaglandin-endoperoxide synthase 2)
- ROCK2 (Rho associated coiled-coil containing protein kinase 2)
- SGTA (small glutamine rich tetratricopeptide repeat co-chaperone alpha)
- SPG7 (SPG7 matrix AAA peptidase subunit, paraplegin)
- SULT1A1 (sulfotransferase family 1A member 1)
- TBC1D9 (TBC1 domain family member 9)
- TERT (telomerase reverse transcriptase)
- TET1 (tet methylcytosine dioxygenase 1)
- TIMP3 (TIMP metallopeptidase inhibitor 3)
- TNF (tumor necrosis factor)
- TP53 (tumor protein p53)
- TRIM13 (tripartite motif containing 13)
- UHRF1 (ubiquitin like with PHD and ring finger domains 1)
- USP7 (ubiquitin specific peptidase 7)
- VWF (von Willebrand factor)
- WNT7A (Wnt family member 7A)
- XAF1 (XIAP associated factor 1)
- XIAP (X-linked inhibitor of apoptosis)

Set: Genitourinary Cancer
Link: https://www.disgenet.org/browser/0/1/0/C0751569
